PRM1 (Saccharomyces cerevisiae): relations recorded in curated interaction databases

PRM1 interacts with NAF1 (IntAct) [PMID 14690591]; NSG1 (BioGRID) [PMID 16093310]; OST4 (BioGRID) [PMID 16093310].